regulation of amine transport
Rattus norvegicus, Gene Ontology annotations

Any process that modulates the frequency, rate or extent of the directed movement of amines into, out of or within a cell, or between cells, by means of some agent such as a transporter or pore.

Identifier: GO:0051952
Parent terms: is a regulation of transport
Regulates: regulates amine transport
Child terms with annotated genes: regulation of acetylcholine secretion, neurotransmission (7); regulation of catecholamine secretion (64); regulation of acetylcholine uptake (1); negative regulation of amine transport (41); positive regulation of amine transport (57); regulation of amino acid transport (64)
Aspect: biological process
Evidence codes: IEA electronic annotation

Genes annotated directly: involved in, IEA (4):
Adora1, Adora2a, Adora2b, Adora3

Further genes annotated to more specific terms (117):
- Abat (4-aminobutyrate aminotransferase)
- Ace2 (angiotensin converting enzyme 2)
- Adra2a (adrenoceptor alpha 2A)
- Adra2c (adrenoceptor alpha 2C)
- Agt (angiotensinogen)
- Agtr2 (angiotensin II receptor, type 2)
- Arg1 (arginase 1)
- Arg2 (arginase 2)
- Arhgef11 (Rho guanine nucleotide exchange factor 11)
- Arl6ip1 (ARL6 interacting reticulophagy regulator 1)
- Arl6ip5 (ARF like GTPase 6 interacting protein 5)
- Avp (arginine vasopressin)
- Avpr1a (arginine vasopressin receptor 1A)
- Avpr1b (arginine vasopressin receptor 1B)
- C5 (complement C5)
- Cacna1a (calcium voltage-gated channel subunit alpha1 A)
- Cartpt (CART prepropeptide)
- Cck (cholecystokinin)
- Chga (chromogranin A)
- Chrm5 (cholinergic receptor, muscarinic 5)
- Chrna3 (cholinergic receptor nicotinic alpha 3 subunit)
- Chrna4 (cholinergic receptor nicotinic alpha 4 subunit)
- Chrna6 (cholinergic receptor nicotinic alpha 6 subunit)
- Chrna7 (cholinergic receptor nicotinic alpha 7 subunit)
- Chrnb2 (cholinergic receptor nicotinic beta 2 subunit)
- Cltrn (collectrin, amino acid transport regulator)
- Cnr1 (cannabinoid receptor 1)
- Crh (corticotropin releasing hormone)
- Crhr1 (corticotropin releasing hormone receptor 1)
- Crhr2 (corticotropin releasing hormone receptor 2)
- Cxcl12 (C-X-C motif chemokine ligand 12)
- Dpysl2 (dihydropyrimidinase-like 2)
- Drd2 (dopamine receptor D2)
- Drd3 (dopamine receptor D3)
- Dtnbp1 (dystrobrevin binding protein 1)
- Entpd1 (ectonucleoside triphosphate diphosphohydrolase 1)
- Ffar3 (free fatty acid receptor 3)
- Gabbr1 (gamma-aminobutyric acid type B receptor subunit 1)
- Gck (glucokinase)
- Ghsr (growth hormone secretagogue receptor)
- Grik1 (glutamate ionotropic receptor kainate type subunit 1)
- Grin2b (glutamate ionotropic receptor NMDA type subunit 2B)
- Grk2 (G protein-coupled receptor kinase 2)
- Grm1 (glutamate metabotropic receptor 1)
- Grm2 (glutamate metabotropic receptor 2)
- Grm5 (glutamate metabotropic receptor 5)
- Grm7 (glutamate metabotropic receptor 7)
- Homer2 (homer scaffold protein 2)
- Hrh3 (histamine receptor H3)
- Htr1a (5-hydroxytryptamine receptor 1A)
- Htr1b (5-hydroxytryptamine receptor 1B)
- Htr2a (5-hydroxytryptamine receptor 2A)
- Htr2c (5-hydroxytryptamine receptor 2C)
- Htr6 (5-hydroxytryptamine receptor 6)
- Il1b (interleukin 1 beta)
- Il1rn (interleukin 1 receptor antagonist)
- Itgb1 (integrin subunit beta 1)
- Kcna2 (potassium voltage-gated channel subfamily A member 2)
- Kcnb1 (potassium voltage-gated channel subfamily B member 1)
- Kmo (kynurenine 3-monooxygenase)
- Lep (leptin)
- Myo5a (myosin VA)
- Npy2r (neuropeptide Y receptor Y2)
- Npy5r (neuropeptide Y receptor Y5)
- Nr3c1 (nuclear receptor subfamily 3, group C, member 1)
- Ntsr1 (neurotensin receptor 1)
- Oprk1 (opioid receptor, kappa 1)
- Oprl1 (opioid related nociceptin receptor 1)
- Oxt (oxytocin/neurophysin I prepropeptide)
- Oxtr (oxytocin receptor)
- P2rx7 (purinergic receptor P2X 7)
- P2ry1 (purinergic receptor P2Y1)
- P2ry12 (purinergic receptor P2Y12)
- Pcp4 (Purkinje cell protein 4)
- Per2 (period circadian regulator 2)
- Pink1 (PTEN induced kinase 1)
- Plcd1 (phospholipase C, delta 1)
- Pnoc (prepronociceptin)
- Prkcb (protein kinase C, beta)
- Prkg1 (protein kinase cGMP-dependent 1)
- Psen1 (presenilin 1)
- Ptger2 (prostaglandin E receptor 2)
- Ptger3 (prostaglandin E receptor 3)
- Ptgs1 (prostaglandin-endoperoxide synthase 1)
- Ptgs2 (prostaglandin-endoperoxide synthase 2)
- Rab3a (RAB3A, member RAS oncogene family)
- Rab3gap1 (RAB3 GTPase activating protein catalytic subunit 1)
- Rgs2 (regulator of G-protein signaling 2)
- Rgs4 (regulator of G-protein signaling 4)
- Rtn4 (reticulon 4)
- Sdhd (succinate dehydrogenase complex subunit D)
- Septin2 (septin 2)
- Slc12a2 (solute carrier family 12 member 2)
- Slc15a1 (solute carrier family 15 member 1)
- Slc17a8 (solute carrier family 17 member 8)
- Slc18a1 (solute carrier family 18 member A1)
- Slc18a3 (solute carrier family 18 member A3)
- Slc36a2 (solute carrier family 36 member 2)
- Slc38a2 (solute carrier family 38, member 2)
- Slc38a3 (solute carrier family 38, member 3)
- Slc43a1 (solute carrier family 43 member 1)
- Slc43a2 (solute carrier family 43 member 2)
- Slc6a1 (solute carrier family 6 member 1)
- Slc7a5 (solute carrier family 7 member 5)
- Snap25 (synaptosome associated protein 25)
- Snca (synuclein alpha)
- Sncg (synuclein, gamma)
- Stx1a (syntaxin 1A)
- Stxbp1 (syntaxin binding protein 1)
- Sv2a (synaptic vesicle glycoprotein 2a)
- Syt1 (synaptotagmin 1)
- Syt11 (synaptotagmin 11)
- Syt4 (synaptotagmin 4)
- Syt7 (synaptotagmin 7)
- Tacr2 (tachykinin receptor 2)
- Tnf (tumor necrosis factor)
- Trh (thyrotropin releasing hormone)
